# negative regulation of dendrite morphogenesis

Organism: Sus scrofa
Source: Gene Ontology annotations
Aspect: biological process
Evidence codes: IEA electronic annotation

Any process that stops, prevents, or reduces the frequency, rate or extent of dendrite morphogenesis.

Genes annotated directly (3):
- GORASP1 (golgi reassembly stacking protein 1): involved in, IEA
- DPYSL5 (dihydropyrimidinase like 5): involved in, IEA
- RAPGEF2 (Rap guanine nucleotide exchange factor 2): involved in, IEA

Identifier: GO:0050774
Synonyms: down regulation of dendrite morphogenesis; down-regulation of dendrite morphogenesis; downregulation of dendrite morphogenesis
Parent terms: is a negative regulation of cell projection organization; is a regulation of dendrite morphogenesis; is a negative regulation of neurogenesis
Regulates: negatively regulates dendrite morphogenesis
